Factor: ISL1 (ISL LIM homeobox 1) (part 2 of 2)
Species: Homo sapiens
Database: GTRD 20.06
Method: at least one ChIP-seq meta-cluster of the factor in the promoter, -1000 to +100 bp from the transcription start site

Bound genes, continued:
LINC02391, CATSPERB, IMPG2, RPL11P1, LOC100422528, ENSG00000276107, FAR2-AS1, ENSG00000228624, LOC105374235, TMEM138, AC100871.2, ENSG00000283472, RN7SKP125, LOC100132669, AC134772.1, CATSPERT, UCHL1-DT, SNORD56B, ME1, SMIM31, TRIM55, OR6S1, INTS4, AHCYL2, ENTPD2,
SORBS2, RHPN1-AS1, MIR155HG, P2RY12, AC072062.1, LEKR1, RBM34, GRIK2, UBASH3B, MT-TN, SDHA, KMO, DMGDH, CCDC59, CCNY, MARCHF10, SLC25A12, EDEM1, KRT15, AL445218.1, CYP2U1, PRRT3-AS1, DCN, PGAM1P5, ALDH7A1P2,
PMS1, OLFM3, ENSG00000250354, LINC02044, ATXN1, KBTBD11-OT1, TBXAS1, TSEN54, BSG, FLT1, RPS23, BCL2, RAB4B, ISL1, TANC1, AL034349.1, ENSG00000273270, SNORA14B, TEC, ENSG00000280059, SH3RF1, AKAP13, ATP2B1, MIX23, GCA,
HIBCH, ENSG00000243193, XPA, PLD1, STAU2, CASP10, CDH19, EXTL2, SSPN-AS1, MIR584, SRI, TK2, CMAHP, ENSG00000265545, KDM4C, LOC100131348, ZNF460, MIR1207, ELAPOR2, CDC25B, H2AC7, ARHGAP24, USPL1, CCDC88A, EYS,
MYRFL, ARPC5, IST1, ENSG00000282975, MT-TA, ARF3, PHF14, ENSG00000229530, DCLK1, LOC102546299, PEX1, TMC1, IFRD1, ARB2A, TOR1AIP1, TOMM70, BEND7, PGM5P3-AS1, PIKFYVE, HNRNPA3P11, MYO1B, RAB3C, GDF15, COL17A1, ZFAND3,
ENSG00000259380, MOB3B, SPATA4, APOBEC2, NUDT4, ENSG00000257643, SEC24C, DLC1, AC074011.1, PAK1, PSIP1, TBC1D32, DELE1, ENSG00000271430, CD55, BSN, SKA2, ARL6IP5, UFC1, CRPPA-AS1, PCGEM1, AL359232.1, ENSG00000213262, ENSG00000257129, COA6,
HDIP1, SGCB, SHOC1, HIVEP2, GRAMD2B, TSPAN19, CD36, ATG12, LINC02328, CCL15, AL162726.1, CDAN1, NTNG1, FANCD2, MIR3143, GTF3C4, CCDC196, EIF4A2, STARD13, ENSG00000249920, NOP10, SLC6A11, PPFIBP2, DPP4, GS1-278J22.2,
AP005432.1, ENSG00000227671, MECOM, ARHGEF38, MTUS1, ELF2, AC131254.2, C14orf119, AP3M2, RNA5SP30, MIR4434, RBM45, ARSG, HTR3B, ENGASE, RPL5P11, LRIG3-DT, KIAA1143, CPNE1, TMEM108, VWA5A, TCF12, POLQ, ENSG00000219993, NOXA1,
ELL2, RIOK2, AC084782.3, ENSG00000270024, LOC124900246, ENSG00000272752, LOC100289479, LOC101927661, EFR3B, MIR7-2, YOD1, ENSG00000229830, ENSG00000243822, AC027335.1, ENSG00000259630, RAPGEF6, ELOVL6, STXBP1, DGKI, ANAPC5, ERLIN2, CREB3L2, DNAJB1, THBS3, BCL2L14,
ENSG00000229704, CA8, NR3C2, LOC646012, YAE1, CTAGE14P, ENSG00000217120, DDX39B, SLAIN2, LDB1, HEG1, ENSG00000228044, CMKLR2, LINC02292, NADK, ZNF606-AS1, ZNF805, EXOSC7, AC105275.1, CLDND1, CKAP5, AC124069.1, ENC1, AC087521.1, TPCN2,
LINC00705, FANCM, DSN1, SNX13, HAND2, PLBD1, KRR1, RDH10-AS1, POPDC2, PPM1B, TRAJ57, ENSG00000272822, ENTPD5, TMOD3, LOC124900526, CCDC38, CACNA2D1, LRRFIP2, BSN-DT, ZFHX4, ENSG00000260101, HJV, ACER3, ABCC2, CYTH1,
CTDSPL2, ENSG00000250913, RABEPK, IMMP2L, ENSG00000224505, KCNT2, BYSL, RBM12, LAMA4, MATN2, JAK1, IFIT2, BAALC, ENSG00000277108, TXK, SMG1P3, AP005120.1, AP003174.1, ENSG00000254348, AMPH, H2AC12, ZC3HAV1, NUCKS1, N4BP1, LOC124900316,
AL512598.1, KIAA0319, ENSG00000253049, VPS26B, ACTR1A, SESN1, MAT2A, RGS7BP, AC016831.1, TRMO, RF02164, TMEM260, FNDC3A, PDE4DIPP6, PELI3, SSBP3, PPP1R12A, ATG4C, DMAC2L, RNA5SP109, UCK2, DDX56, ENSG00000279220, LINC00877, AC090607.5,
CMTR1, PSMD7, HAND2-AS1, GSK3B, ENSG00000205105, EML6, LRP11, DCUN1D4, RN7SK, STK10, RN7SL521P, IMMP1L, MT-TW, TRAPPC9, Metazoa_SRP, TRAJ27, NAIF1, ENSG00000259370, COL24A1, COG8, CKLF, TSPAN12, FAM204A, VPS33B-DT, JKAMP,
OSTM1, CCDC18, SLC4A1AP, PROM1, DCPS, LOC124904546, QPCT, SPINK6, SPATS1, DDX39B-AS1, NALCN, ENSG00000233491, DEFB130A, ENSG00000239985, TRPC4, TMTC2, MT-TS1, H2BC11, ORC5, RBM4, ABCD3, ENSG00000249332, RABGAP1L, TSGA10, PDE11A,
TMEM258, CCNI, SNORD104, AL392089.1, ADGRB3, THY1, FKTN, PITPNA-AS1, MKKS, OLFML3, ENSG00000249092, TRIM25, SLC7A5P1, SMYD3-AS1, C1RL-AS1, PPP1R13L, LOC124900217, CRELD1, AC073050.1, NFKBIL1, RNU5D-1, DIAPH1, OSBPL10, MT-ATP8, PRH1-PRR4,
EPB41L2, ATOSA, UBE3B, ENSG00000249057, RFESD, SH3BGR, ZSWIM7, STC2, COX17, DOLK, NCKAP1, AC239800.2, RHOB, SAMSN1, ENSG00000106540, ENSG00000279754, RNF125, RNU4-86P, HNRNPA2B1, LINC01587, MAPK1IP1L, IFTAP, LOC105370777, TOMM5, SH3GLB1,
PRTFDC1, PDE4B, R3HCC1, KCNH5, TIAM2, TRAJ25, AC011369.1, RPL14, MALAT1, MT-CO1, MIR548F3, TLR7, STX18, LINC00382, ISL1-DT, ENSG00000281008, NT5DC2, NAGLU, SDCCAG8, SPAG9, AL157762.1, SSBP2, FH, ARL13B, DST,
LINC02202, TNFRSF10B, AL353708.3, TAFA2, C17orf67, ENSG00000186184, RPL37A, USP32, AP002892.2, ENSG00000264659, MR1, AL162391.1, AVPI1, PGM1, PRTG, LOC124904242, ENSG00000228543, AL592431.2, ENSG00000263252, ENSG00000261548, ACTR3, FAM117B, SLC17A2, MALRD1, PDCL3,
VPS53, REG4, AC114956.3, CSRNP3, ENSG00000260317, LINC01585, EFCAB12, H3C10, ZNF250, MUC15, RUFY3, POLR1A, FRS2, GRID1-AS2, BTG3-AS1, ENSG00000279513, RAD51B, ENSG00000248161, U4, RPL24, RAB28, ENSG00000272894, AC079447.1, VEPH1, DDX59-AS1,
ENSG00000220831, RUBCN, BIRC6, ENSG00000233766, LRP6, MTHFD1L, ENSG00000274760, ATP5MC2, FGF7, H4C12, ENSG00000244668, AC104506.1, GAB1, CD74, TRAJ23, AC106028.2, GRM7-AS3, ZFHX3, PTPRO, EIF3A, SPINK13, FAP, CTSC, ENSG00000279602, ARHGAP32,
AC125613.1, ZNF821, DONSON, EPHA6, LOC124906350, CBX5, FGL1, LRBA, ENSG00000233672, MIR1206, SNORD48, HMGCS1, PER1, ALPK2-AS1, RNU7-51P, TTC9C, DBH, FERMT2, ENSG00000279137, AC113398.2, MT-TQ, ENSG00000259132, AL365205.4, ZNF721, SETD5,
LINC02453, GBE1, NR4A3, PRKCH, COL28A1, STARD4, AL121759.2, ENSG00000282988, FLVCR2, KATNB1, NBEAL1, NADK2, RNU7-195P, MTFR1L, AC003101.2, VAV3, CACUL1, SEPSECS, L3MBTL1, NUP153, HSD17B2, LOC124902477, KIAA1958, PFN2, TACC2,
RHBDD1, ENSG00000264057, HMGN2, ENSG00000250603, RNU5A-1, MIR124-2HG, TMT1A, ICE2, TKFC, AL928654.2, ENSG00000253118, TRAF3IP2-AS1, KBTBD2, PEX2, ESRRB, FBXO42, LDLRAD3, AC123595.2, TBCEL, LINC01886, UNC80, FHL2, NCBP1, ENSG00000259720, PCNX1,
PPRC1, PARP2, LINC02331, LINC01623, DIPK1A, AKIRIN1, MIR3170, CROCCP2, PIAS1, TLE4, ENSG00000229910, ENSG00000266929, CNKSR3, KCNE3, PMEL, FHAD1, KICS2, USP54, LINC00513, RPS27AP4, RARA, CTDSPL, ISY1, LRRC43, ENSG00000259555,
LGR4, LAMP5, MTND2P5, ENSG00000259545, PIK3R1, SRSF10, SIL1, PATL1-DT, TRAPPC2B, PFKFB2, LINC01121, LINC01072, ZNF202, WDR19, SYP, GRHL2, C1orf21, NFATC3, ENSG00000186301, SHPRH, GMPR, PTPRK, COG3, DTWD1, UBR3,
AC087623.3, MED26, ENSG00000226580, AP000769.2, ENSG00000235354, PJVK, ENSG00000248528, FOCAD, DCBLD2, H3P18, DUSP19, ALKBH3-AS1, EMX2, AC080013.3, USP53, QTRT2, SNHG29, PCMTD2, CPEB4, IGFBP4, MANCR, PPP1CA, AKR1D1, MARCHF10-DT, PRMT9,
EYA1, HOOK2, RAB30, DNAJC11, ENSG00000139323, NBPF12, FAM86EP, TRAJ13, MPPE1, ENSG00000273255, ITPR2, C8orf76, SNORD13, LOH12CR2, CDS2, MYL4, ZPLD1, PVT1, MIR1915, LOC105377543, ARHGEF3, SMYD2, AC113391.2, LOC124900434, CDC16,
ENSG00000254192, RETREG2, ALDH3A2, ATG5, PSEN2, ENSG00000254680, PANK1, VWA5B2, PRR12, VWA8, AC023300.1, TLK2, HM13, ENSG00000256591, FAM21EP, TNRC18, AC109471.1, ENSG00000229666, HAUS8, MTSS1, AC090115.1, AC020978.3, ATP2C1, OSBPL1A, TRAJ50,
LINC00662, GPBAR1, PRODHLP, LINC02620, CMTM8, PTPA, PHOX2B, MID1, AC108516.1, AC100830.2, SLC6A2, RAPGEF2, AGR3, NUTM1, ST8SIA6-AS1, FBXO31, LRRC41, EPS15-AS1, POPDC3, RAB6C-AS1, KCNB1, AL513304.1, ENSG00000224727, LIMA1, KDM2A,
ENSG00000237193, ENSG00000277830, SRD5A3, ENSG00000223657, AL022396.1, PKP2, TPCN1, TRBV6-4, ADAT2, ENSG00000282995, LINC00937, CUX1, LOC100506444, CPNE8, STK31, RPL41, NDUFB5, CHKB, MTX2, NDUFB2, B3GNT2, SMIM2-AS1, FBXL2, CCDC68, RSRC1,
SLEAR, MIR199A2, ENSG00000251291, AVIL, ITGB3BP, ANK2-AS1, H2BC12, SLC25A42, NFIB, ENSG00000267550, SUN1, ENSG00000270859, RFC3, TRIM67, OAS1, PGM2L1, GSTO3P, MBD3, MICAL3, SKIDA1, RIMS1, AC073283.2, TMEM92-AS1, LINC02288, UBE2O,
MT-TL1, ADSS2, TFIP11-DT, AC023115.1, AL160006.1, PUS10, FBXO8, ARHGEF12, CCDC162P, ENSG00000278413, MSMO1, ENSG00000111850, TRAF3IP2, AC079385.3, USP40, PRR4, ENSG00000243024, PPP6R1, TCF3, LOC101927769, PRKACB, LINC01619, H2AC15, CPSF7, MARCOL,
RPS26, EHMT1, ENSG00000172746, TOM1L1, PCNA, MRPL35P2, ANKRD17, ENSG00000253567, RNU6-1106P, ENSG00000269921, AC016257.1, PIP5K1B, AF129408.1, EME1, MAPKAPK5-AS1, XAF1, MIR638, ROR1-AS1, LGR5, ENSG00000233484, PAXIP1, ENSG00000237352, IFNAR2, CYCS, ADAM5,
KIAA1671, PPP4R3B, SLC18B1, AC023421.2, AADACP1, NIFK-AS1, HNRNPKP3, CERKL, ENSG00000184220, AC124067.1, COA6-AS1, IPO8, MYLK3, AP005202.1, ENSG00000182621, ENSG00000247844, CRYGN, TBC1D4, ENSG00000257155, CADM2, ACTL6B, SLCO2B1, AC110769.2, RGS9BP, LINC00904,
KRABD1-AS1, AC013731.1, HIST1H3C, MEF2C, MT-CO2, MT-CO3, CTSB, COL1A2, TSHZ2, ATL3, EP300, AC108482.1, RBM33, POLR3B, STX19, LINC01625, RPL18, XRN2, MUC13, TM9SF1, ENSG00000272888, SF3A3, AL133355.1, AL592431.1, PDSS1,
ASNSD1, RNU6-433P, DMD, SHC1, ENSG00000259372, SYNJ2, FRMPD2, YLPM1, SLC43A1, RALGAPA1, TUBA1C, AC134349.1, CCDC117, LINC00710, MCC, SEMA4B, ENSG00000271949, MAN1C1, SCYL3, RPS20P15, LINC02271, EXT2, PFKM, ZFHX4-AS1, SP3,
OSBPL6, ADAMTS18, FBXO4, FRA10AC1, FAM163B, ENSG00000250522, B4GALT4, LOC100288637, AC009495.3, PRKD1, KIF21A, ACSL3, SH3RF2, ZDHHC20P3, AFG2B, H2BC17, CNPPD1, UGGT1, PDCD2L, ZNF264, RNU6-952P, LRRC8C, LOC105371006, SKIC8, ENSG00000270876,
AL157400.5, PRRC1, PGA3, REPS1, TSPAN8, LOC124906348, LRRC66, SLC40A1, LOC105376429, ENSG00000229582, VGLL4, PCGF1, UBA5, OGFOD1, AL136298.1, TBC1D19, LINC02831, LINC00261, AC024267.6, SNORD14E, PDCD7, LINC01864, NELFB, SHD, SLC7A11,
ZNF668, STAG3L5P, AC087521.3, PRR5L, DDX39A, ZMAT4, DHX16, ENSG00000256966, ACAA1, PACRGL, IFITM3P2, SPPL2A, DHRS7B, SCAT8, EXOSC3, SAMD13, FAM227B, LINC01352, POP1, FXR2, LRIT2, ENSG00000279049, RNU7-67P, NTF4, RP9,
ANKRD28, AL356289.1, CSGALNACT1, CTHRC1, PEX13, ZNF641, RNF19A, ENSG00000278454, EFL1, FBXO38, EXT1, TRAJ56, ID1, ENSG00000258627, RFX3, SLC9D1, LINC01825, PPP4R1, RNU1-19P, STAT1, TM4SF4, KCNIP4, CLSTN3, FAM124B, BRD8,
MRPL21, FGGY, UTRN, TBL1X, ENSG00000227028, ACTN1, RPL22L1, AL445423.1, ENSG00000270269, LOC105376174, PRKCE, SVIL, ITPRID2, ZNF57, AC099788.1, ENSG00000279829, QARS1, DNAH8, AGPS-DT, ENSG00000275634, NIM1K, SDHAF2, HK3, HOXA9, SNORD12C,
NEK10, FADS1, ENSG00000272662, LOC124900235, MT-TY, ENSG00000213594, SLC39A14, LETM1, STX16-NPEPL1, HNRNPU, TJP2, SGIP1, PLEKHA5, PRH1, CCDC124, SPATS2L, GINS4, ENSG00000229694, BRMS1, LTBP1, MAST2, SMARCC2, WARS2, GPNMB, ENSG00000227195,
IQCH-AS1, RNF144A, CASD1, EXOC4, ENSG00000281311, SLC12A8, SNHG3, POLA1, GTF3C5, LOC105379327, FKBP3, BRINP3-DT, H2BC8, TM7SF3, RNU12, RPL7A, ASTE1, RPS18P7, ENSG00000241098, FMO1, ENSG00000227087, ENSG00000240790, PPP4R3B-DT, WARS2-AS1, PROS1,
RAB13, ENSG00000272086, DEGS2, AP002802.1, AC010745.2, EWSAT1, ARID4A, TAS2R2, DDX31, GNAI3, H3C11, RN7SKP193, TRIM52, APBA2, KDM4B, KATNAL1, RBM4B, NEDD4, KRT8P12, UBE2E1, VPS13D, RPS2P31, ENSG00000204403, KCTD15, NUP205,
XRCC5, TMX4, TRIM29, CBFA2T2, HNMT, SNRPB, ZNF341, SNORD30, AC106791.2, NHEG1, MYLK4, ENSG00000282897, CDC42SE1, PLA2G4E-AS1, Y_RNA, ENSG00000278874, MLLT3, TCF7L2, RIDA, PITPNM2, NHSL1, GPSM2, ENSG00000225760, BAIAP2, KDM5B,
NLGN1, RPS29, MIDEAS-AS1, UBE2D4, POLR2M, ENSG00000256972, LOC105375050, RNF43, CXXC4-AS1, PKM, ENSG00000212127, EGFR, MIR548AL, ATAD3B, CHCHD6, MYCBP2, SRRM4, MID1IP1, ARL14EP, ENSG00000258529, PSMG3-AS1, BCL11A, ENSG00000216331, PLAAT4, FOCAD-AS1,
MT-TS2, DTWD2, KEAP1, H2AC11, MIR100HG, ENSG00000253917, ENSG00000259088, YIPF5, ENSG00000226843, ENSG00000267173, TNS1, DPP6, TMEM101, NET1, UQCRH, AFF3, RNU6-67P, ETV1, AL137856.1, SLC45A2, JMY, CHRAC1, HAP1, ENSG00000279190, STON2,
LURAP1L-AS1, LINC02815, UGT2B7, CDK18, PPAN-P2RY11, LDHB, MT-ND1, FASTKD3, RN7SKP134, MRPL48, SYT17, AC243829.1, TRDMT1, SLC49A4, SGO2, H4C3, CRTC2, NR5A2, RNF145, SPAG16, ENSG00000224235, SLC25A3, ARHGAP11B-DT, KIFC3, RN7SL509P,
CCT3, FERMT1, NFIA, ST3GAL6, MIR616, UPP2, MC1R, AL360012.1, DRAP1, FRY, AC010907.2, MIR548V, P2RY6, ROCK1, KLC2, RUNX1T1, LOC124903037, AC245014.1, JCAD, LOC124905067, C15orf61, RBM39P1, RCE1, SCHIP1, PLEKHA8P1,
PRUNE2, AL512306.3, AUH, ENSG00000216859, SERINC5, CHD7, SLC35F6, LOXHD1, ENSG00000258704, AGPAT3, RPL31P25, AP000233.1, MIR454, CLDN15, TPM1, ENSG00000271714, DUT, PPP2R5C, LYAR, RHOBTB3, LINC01393, PCNX4, SCAMP5, ENSG00000234789, CHN1,
AFP, PCNP, ENSG00000227854, BBIP1, DKK3, TPK1, AL591848.3, CSDE1, NUP188, ENSG00000237053, LOC107986448, ZNF106, AC010776.3, TIMMDC1, TSC22D2, ENSG00000158169, DNM2, ZDHHC20, PEX5L, LINC-PINT, LINC02035, AC005908.2, ENSG00000264689, RNU1-132P, AGAP3,
RPL10P3, ENSG00000206828, RNU4-40P, BLOC1S5-TXNDC5, GREB1L-DT, AC073323.1, RANBP3, ZNF582-DT, PTPRZ1, AC007849.1, LINC00972, NFASC, PIGC, ENSG00000263096, MT-TV, ENSG00000234207, ATP6V1G2-DDX39B, ZFC3H1, ADAR, ENSG00000176510, ENSG00000203497, GPM6A, PBX1-AS1, SUCLG1, ENSG00000234816,
TFIP11, ABCC5-AS1, NAE1, FAM135A, LINC00347, AC000041.2, SP2, ENSG00000249776, PCNX4-DT, CMTM7, NFE2L2, SERPINB11, AC015912.3, MAP3K7, AL049812.2, ENSG00000232627, SAMD7, ISLR2, RNVU1-3, AC068196.1, SOCS5, COPS2, PACS1, SHOC2, ETS1,
SNRNP40, SLC39A8, ENSG00000268133, H2AC25, DDX49, GABRA1, FARP2, AC092675.1, PPM1L, DGKK, POP5, AC124067.2, LINC02623, RNA5SP173, SUB1, IRAK3, ZFAND5, PEX3, LINC00385, ENSG00000258186, GPX8, VAPB, HNRNPD, Z93241.1, TSLIG3C,
SLC29A2, RNU4-72P, TFRC, UBE2I, RNU6-494P, RNU5F-1, LZTS3, DOCK2, GPR19, FIP1L1, ENSG00000230021, CDK5RAP1, PINX1, KCNIP1, PGBD2, ENSG00000243810, HHLA2, PXYLP1, SMG5, LOC100507250, DNTTIP2, MALSU1, ALDH1A2, LINC02965, P4HB,
MIR1284, TMEM237, FUS, RN7SKP192, UCHL1, KCNK3, ROPN1L, ASAH2B, WEE2P1, WDR62, AGBL3, PA2G4, SND1, SNORA79B, KIZ, DDX11L5, ENSG00000257252, DAOA-AS1, ENSG00000253217, RDUR, WARS1, PBX1, SLC9A4, AUTS2, SH3TC1,
PLS1, FER1L6-AS1, BCAT1, ABCA12, ATXN2, AC084211.1, CHRNB4, AC111152.2, TRMU, MSI2, SPINK7, GALNT3, ERI3, KRABD3, NKRF, H3C12, LOC124900562, PLA2R1, AC005828.2, LINC02112, C11orf96, EFCAB14, LINC01264, AC109464.2, H3C4,
WASH3P, KIF15, AMOTL1, LOC124901122, PLIN3, AGFG1, TPD52L1, WSPAR, AC096745.2, AF064860.1, CRTAP, FSIP1, RPS8P6, ENSG00000275613, ZNF609, KCNJ8, CDH12, ENSG00000250330, ENSG00000202216, RN7SL743P, PUM1, STAU2-AS1, COBLL1, CHCHD2, NELFCD,
N4BP2L2-IT2, MAP7-AS1, AC010976.1, HEXIM2, GCNT3, SMARCD3, ZWILCH, AIP, UGP2, MINDY2-DT, YIPF7, STRC, SENP1, SLC35F5, BFSP2-AS1, SST, BMPR1B, LOC124903422, OLA1, LOC100420066, P3R3URF-PIK3R3, RCC1, ARV1, ANKS4B
